Organism: Mus musculus
Source: Mouse Genome Informatics, Mammalian Phenotype annotations of single-gene genotypes

Genes whose perturbation gives this phenotype (1):
- Trp63 (transformation related protein 63): Trp63<tm1Fmc>/Trp63<tm1Fmc> PMID:10227294; Trp63<tm2Brd>/Trp63<tm2Brd> PMID:17079275

Phenotype: absent urinary bladder urothelium
missing the transitional epithelial layer of the urinary bladder
Identifier: MP:0000543
Synonyms: absence of urinary bladder transitional epithelium; absent urinary bladder transitional epithelium
Parent terms: is a abnormal urinary bladder urothelium morphology
